Signature: Breast_Wang05_469genes_down_BT-BAF57cells
Species: Homo sapiens
Database: GeneSigDB
Description: Genes down-regulated in BT-BAF57 cells using Affymetrix high-density expression arrays
Tissue: Breast
Study organism: Human
Platform: Affymetrix human genome U133 (HG-U133A and HG-133B)
Source paper: PMID 16135788, Table241

Genes (386):
AASDHPPT ABCE1 ABHD3 ABI3BP ACOT9 ADAM12 ADAMTS1 ADAMTS2 ADGRL2 AFF3 AFG2B AIMP1 AK2 AKR1B1 ALAS1 AP2B1 APBB2 APIP APOO ARGLU1 ARSJ ATAD3A ATP2B1 ATP5ME ATRX
AURKA B3GALNT1 B3GNT5 BAALC BAMBI BBIP1 BDKRB1 BDKRB2 BDNF BMP2K BNIP3 BOLA2 BST1 BST2 C11orf24 C11ORF48 C1QBP CACYBP CALHM6 CAND2 CASD1 CASP7 CAT CAV1 CAV2
CAVIN2 CCNE1 CCNE2 CCR8 CD70 CD9 CDC25A CDC42 CDCP1 CELF1 CENPV CFAP299 CITED2 CKLF CKLF-CMTM1 CLK4 COG8 COX5A COX7B CREB3 CSAG2 CSE1L CSTB CSTF3 CTA-714B7.6
CTBP1 CTPS1 CTSC CXCL1 CXCL2 CXCL3 CXCL5 CXCL6 CXCL8 CYB5B CYP1B1 CYYR1 DAPL1 DBNDD2 DCK DEF8 DENND2A DIO3 DLAT DLEU2 DNAJC15 DOCK1 DRAP1 DUSP4 DUSP6
DUSP7 DUSP9 DVL1 DYNLT3 E2F5 EBP EGFR EHD4 EIF1AX EIF4E EIF4G3 ELOVL6 ENOPH1 EPHA2 ERCC6L ETV3 EXOSC10 EXOSC8 FADS2 FAM216A FANCI FASTKD4 FGF12 FGF2 FGF5
FH FIP1L1 FJX1 FOCAD GAL GALNT14 GALNT7 GAR1 GASK1B GDF15 GLA GLRX2 GLRX3 GLT8D1 GLYR1 GNG11 GNL3 GOLGA8A GRPEL1 GRTP1 GTF2A2 GTF2H2 HACD1 HADH HAUS6
HCCS HDDC2 HERC2P9 HIGD1A HK2 HLA-B HLA-C HMGA1 HMGCS1 HNRNPD HPF1 HPSE HS3ST1 HSPA1A HSPA1B HSPA4 HSPA4L HSPA9 HSPH1 HYPK IDH3A IER5 IFI27 IFT25 IFT74
IGF2BP3 IL13RA2 IL4R ING2 INPP4B ISYNA1 ITGA10 KAT2B KBTBD11 KYNU LAMA4 LAP3 LBR LGALS3BP LIF LOXL1 LSM5 LY6E LYPLA1 MACROH2A1 MAD2L1 MAEA MAGEA1 MAGEA12 MAGEA3
MAGEA5P MAN1A1 MAP7D2 MAPK6 MATCAP2 MED28 MEF2A MICA MID1 MIOS MIR147B MOK MRPL13 MRPS17 MRS2 MTAP MTERF3 MTOR MX1 MX2 MXRA5 MYBL1 NAA15 NCAPG NDC80
NDUFAB1 NDUFAF3 NDUFV2 NMT2 NOC2L NOP16 NPTX1 NRG1 NSMCE4A NT5E NTN4 NUDC NUP58 OAS3 OGFRL1 OPN3 OSTM1 PALMD PARP12 PBK PDCD2 PDCD5 PDE4DIP PDHA1 PDLIM3
PDLIM5 PDS5A PIGA PLAGL1 PLCB4 PLK2 PNISR PNN POLR3G POP7 POU4F1 PPA2 PPIF PPP4R4 PRAME PRDX2 PRDX3 PRR16 PRR7 PRSS23 PSMB8 PSMB9 PTGER4 PTP4A1 PWP1
QDPR RAB9A RAMP1 RASA1 RBFOX2 RGS20 RGS4 RNF138 RNF182 RNF6 RP11-138H14.1 RP11-231C14.4 RP11-347C12.2 RP2 RRAS2 RSPO3 RWDD3 S100A2 S100A8 SAC3D1 SACM1L SACS SAMHD1 SCG2 SCML1
SDHB SELENOW SEMA3C SEPTIN9 SERF1A SFRP2 SFXN1 SGK1 SHISA2 SHOC2 SHTN1 SIX2 SLBP SLC16A2 SLC1A6 SLC25A37 SLC29A1 SLC39A8 SLC4A7 SLCO4A1 SLITRK5 SMARCA5 SMC3 SMN1 SMS
SMURF2 SNRPA1 SOD2 SORBS2 SPCS3 SPON2 SRGN SRM SRPK1 STAM STC2 STEAP3 SUCLA2 SUSD5 TACC2 TAP1 TAP2 TARDBP TBC1D4 TCERG1 TEX30 TFDP1 TFPI2 TGM2 TIAL1
TLCD4 TLE4 TM4SF1 TM4SF18 TMEFF1 TMEM14B TMEM33 TMEM47 TMSB4Y TNFRSF11B TNFRSF21 TNFRSF6B TPD52 TPD52L1 TPM1 TRABD2A TRIB1 TRIM8 TRIM9 TRPC4 TSPAN13 TSTD1 TWIST1 TXNL4A UBE2V2
UCHL1 UCHL5 USP6 VPS4B VRK1 WNT5B WWC3 ZFPM2 ZNF385D ZNF45 ZNHIT1
